Disease: familial erythrocytosis 2
Species: Mus musculus
Database: Alliance of Genome Resources disease annotations
Description: A primary polycythemia that has material basis in homozygous or compound heterozygous mutation in the VHL gene (608537) on chromosome 3p25.
Identifier: DOID:0060474
Synonyms: autosomal recessive benign erythrocytosis; Chuvash erythromatosis; Chuvash polycythemia; Chuvash type polycythemia; ECYT2; familial erythrocytosis 2, autosomal recessive
Parent terms: is a autosomal recessive disease; is a primary polycythemia
Evidence codes: IEA electronic annotation; TAS traceable author statement

Associated genes (1):
- Vhl (von Hippel-Lindau tumor suppressor): implicated, TAS (Vhl<tm1Mcs>) PMID:17992257 | implicated via orthology, IEA based on VHL (Hsa), vhl (Dre)
